# negative regulation of connective tissue replacement

Organism: Gallus gallus
Source: Gene Ontology annotations
Aspect: biological process
Evidence codes: IEA electronic annotation

Any process that stops, prevents or reduces the frequency, rate or extent of connective tissue replacement.

Genes annotated directly (1):
- GATA4 (GATA binding protein 4): involved in, IEA

Further genes annotated to more specific terms (1):
- ABI3BP (ABI family member 3 binding protein)

Identifier: GO:1905204
Synonyms: down regulation of connective tissue replacement; down-regulation of connective tissue replacement; downregulation of connective tissue replacement
Parent terms: is a negative regulation of tissue remodeling; is a regulation of connective tissue replacement
Regulates: negatively regulates connective tissue replacement
Child terms with annotated genes: negative regulation of connective tissue replacement involved in inflammatory response wound healing (1)
